microRNA set: IFT122
Species: Homo sapiens
Database: miEAA, miRTarBase mature

microRNAs (1):
hsa-miR-335-5p
